Organism: Homo sapiens
Source: miEAA, miRPathDB GO Cellular component mature

microRNAs (46):
- hsa-miR-1-3p
- hsa-miR-100-5p
- hsa-miR-1184
- hsa-miR-124-3p
- hsa-miR-1249-3p
- hsa-miR-127-5p
- hsa-miR-1296-5p
- hsa-miR-130a-3p
- hsa-miR-130b-3p
- hsa-miR-133a-3p
- hsa-miR-146a-5p
- hsa-miR-148a-3p
- hsa-miR-148b-3p
- hsa-miR-152-3p
- hsa-miR-1537-3p
- hsa-miR-155-5p
- hsa-miR-15a-5p
- hsa-miR-15b-5p
- hsa-miR-16-5p
- hsa-miR-195-5p
- hsa-miR-19a-3p
- hsa-miR-19b-3p
- hsa-miR-301a-3p
- hsa-miR-301b-3p
- hsa-miR-30a-5p
- hsa-miR-3140-5p
- hsa-miR-324-3p
- hsa-miR-331-3p
- hsa-miR-3659
- hsa-miR-3666
- hsa-miR-378a-3p
- hsa-miR-423-5p
- hsa-miR-4295
- hsa-miR-4308
- hsa-miR-4468
- hsa-miR-451a
- hsa-miR-4697-3p
- hsa-miR-4787-5p
- hsa-miR-484
- hsa-miR-489-5p
- hsa-miR-5189-3p
- hsa-miR-7-2-3p
- hsa-miR-7-5p
- hsa-miR-744-5p
- hsa-miR-7704
- hsa-miR-9-5p

microRNA set: cytoplasmic vesicle
